Relations of Homo sapiens HOMEZ in MSigDB transcription factor motif sets, through Pathway Commons

HOMEZ has its expression controlled by HNF4A; LEF1; NR1H4; RORA; SP1; TAL1; TCF3; TCF4; ZHX2.